# Niemann-Pick Disease, Type C1

Organism: Homo sapiens
Source: DisGeNET, all sources
Class: Disease or Syndrome

Score 0.3 or more (2):
- NPC1 (NPC intracellular cholesterol transporter 1)
- LIPA (lipase A, lysosomal acid type)

Score below 0.1, mostly text-mined (41):
GFAP, VIM, RIPK1, NPC2, XIAP, APOE, BDNF, CD22, CD34, CYP2B6, ETV5, FABP3, GPC1, GRIA2, GRM1, KCNQ2, MAPT, PRL, PTCH1, SHH, SNAP25, SNCA, SPTBN2, TYRP1, MSC,
HERPUD1, RIPK3, FAIM2, MPRIP, MTCH2, SH2B1, ACAD8, NOD2, SPNS1, SEC16B, EARS2, GNPDA2, NEGR1, MIR155, LINC01672, CRYZL2P-SEC16B

UMLS: C3179455
